Organism: Mus musculus
Source: miEAA, TransmiR Transcription factors precursor

microRNAs (3):
mmu-mir-101c, mmu-mir-1970c, mmu-mir-6966

microRNA set: Tgif2
